GO Molecular Function Annotations 2015
Organism: Homo sapiens
Source: Harmonizome

## haptoglobin binding
Interacting selectively and non-covalently with a haptoglobin, any alpha2 globulin of blood plasma that can combine with free oxyhemoglobin to form a stable complex. (Gene Ontology, GO_0031720)
Genes: HBB

## nicotinic acid receptor activity
Combining with nicotinic acid to initiate a change in cell activity. (Gene Ontology, GO_0070553)
Genes: HCAR2

## 6-pyruvoyltetrahydropterin synthase activity
Catalysis of the reaction: 7,8-dihydroneopterin 3'-triphosphate = 6-pyruvoyl-5,6,7,8-tetrahydropterin + H(+) + triphosphate. (Gene Ontology, GO_0003874)
Genes: PTS

## calcidiol 1-monooxygenase activity
Catalysis of the reaction: calcidiol + H(+) + NADPH + O(2) = calcitriol + H(2)O + NADP(+). (Gene Ontology, GO_0004498)
Genes: CYP27B1

## glutamate:sodium symporter activity
Catalysis of the transfer of a solute or solutes from one side of a membrane to the other according to the reaction: glutamate(out) + Na+(out) = glutamate(in) + Na+(in). (Gene Ontology, GO_0015501)
Genes: SLC1A1, SLC1A2

## dihydronicotinamide riboside quinone reductase activity
Catalysis of the reaction: 1-(beta-D-ribofuranosyl)-1,4-dihydronicotinamide + a quinone = 1-(beta-D-ribofuranosyl)nicotinamide + a hydroquinone. (Gene Ontology, GO_0001512)
Genes: NQO2

## interleukin-7 receptor activity
Combining with interleukin-7 and transmitting the signal from one side of the membrane to the other to initiate a change in cell activity. (Gene Ontology, GO_0004917)
Genes: IL2RG, IL7R

## interleukin-10 binding
Interacting selectively and non-covalently with interleukin-10. (Gene Ontology, GO_0019969)
Genes: IL10RA

## serum response element binding
Interacting selectively and non-covalently with the serum response element (SRE), a short sequence with dyad symmetry found in the promoters of some of the cellular immediate-early genes, regulated by serum. (Gene Ontology, GO_0010736)
Genes: NKX2-5, SRF

## toll-like receptor binding
Interacting selectively and non-covalently with a Toll-like protein, a pattern recognition receptor that binds pattern motifs from a variety of microbial sources to initiate an innate immune response. (Gene Ontology, GO_0035325)
Genes: DAB2IP, S100A8, S100A9, TIRAP, TOLLIP, UNC93B1

## atp-dependent nad(p)h-hydrate dehydratase activity
Catalysis of the reaction: (6S)-6beta-hydroxy-1,4,5,6-tetrahydronicotinamide adenine dinucleotide + ATP = ADP + 3 H(+) + NADH + phosphate. (Gene Ontology, GO_0047453)
Genes: NAXD

## albendazole monooxygenase activity
Catalysis of the reaction: albendazole + H(+) + NADPH + O(2) = albendazole S-oxide + H(2)O + NADP(+). (Gene Ontology, GO_0047638)
Genes: CYP3A4

## (n-acetylneuraminyl)-galactosylglucosylceramide n-acetylgalactosaminyltransferase activity
Catalysis of the reaction: UDP-N-acetyl-D-galactosamine + (N-acetylneuraminyl)-D-galactosyl-D-glucosylceramide = UDP + N-acetyl-D-galactosaminyl-(N-acetylneuraminyl)-D-galactosyl-D-glucosylceramide. (Gene Ontology, GO_0003947)
Genes: B4GALNT1

## 1-alkylglycerophosphocholine o-acetyltransferase activity
Catalysis of the reaction: 1-alkyl-sn-glycero-3-phosphocholine + acetyl-CoA = 1-alkyl-2-acetyl-sn-glycero-3-phosphocholine + CoA. (Gene Ontology, GO_0047192)
Genes: LPCAT1, LPCAT2, LPCAT4

## fructose-6-phosphate binding
Interacting selectively and non-covalently with fructose 6-phosphate. (Gene Ontology, GO_0070095)
Genes: GCKR, PFKFB1, PFKL

## fructose-1-phosphate aldolase activity
Catalysis of the reaction: D-fructose-1-phosphate = dihydroxyacetone phosphate + D-glyceraldehyde. (Gene Ontology, GO_0061609)
Genes: ALDOB

## l-amino-acid oxidase activity
Catalysis of the reaction: a L-amino acid + H2O + O2 = a 2-oxo acid + NH3 + hydrogen peroxide. (Gene Ontology, GO_0001716)
Genes: IL4I1

## 4-aminobutyrate transaminase activity
Catalysis of the reaction: 4-aminobutanoate + amino group acceptor = succinate semialdehyde + amino acid. (Gene Ontology, GO_0003867)
Genes: ABAT

## mannosyl-glycoprotein endo-beta-n-acetylglucosaminidase activity
Catalysis of the endohydrolysis of the N,N'-diacetylchitobiosyl unit in high-mannose glycopeptides and glycoproteins containing the -[Man(GlcNAc)2]Asn-structure. One N-acetyl-D-glucosamine residue remains attached to the protein; the rest of the oligosaccharide is released intact. (Gene Ontology, GO_0033925)
Genes: ENGASE

## aspartoacylase activity
Catalysis of the reaction: N-acyl-L-aspartate + H2O = a fatty acid anion + L-aspartate. (Gene Ontology, GO_0019807)
Genes: ASPA

## beta-glucosidase activity
Catalysis of the hydrolysis of terminal, non-reducing beta-D-glucose residues with release of beta-D-glucose. (Gene Ontology, GO_0008422)
Genes: GBA2, GBA3, KL

## interleukin-8 receptor binding
Interacting selectively and non-covalently with the interleukin-8 receptor. (Gene Ontology, GO_0005153)
Genes: CXCL8, YARS1

## oxidosqualene cyclase activity
Catalysis of the cyclization of (S)-2,3-epoxysqualene to form a triterpene. (Gene Ontology, GO_0031559)
Genes: LSS

## alpha-1,6-mannosylglycoprotein 2-beta-n-acetylglucosaminyltransferase activity
Catalysis of the reaction: UDP-N-acetyl-D-glucosamine + alpha-D-mannosyl-1,6-(N-acetyl-beta-D-glucosaminyl-1,2-alpha-D-mannosyl-1,3)-beta-D-mannosyl-R = UDP + N-acetyl-beta-D-glucosaminyl-1,2-alpha-D-mannosyl-1,6-(N-acetyl-beta-D-glucosaminyl-1,2-alpha-D-mannosyl-1,3)-beta-D-mannosyl-R. (Gene Ontology, GO_0008455)
Genes: MGAT2

## leucine-trna ligase activity
Catalysis of the reaction: L-leucine + ATP + tRNA(Leu) = AMP + diphosphate + 2 H(+) + Leu-tRNA(Leu). (Gene Ontology, GO_0004823)
Genes: LARS1, LARS2

## toll-like receptor 4 binding
Interacting selectively and non-covalently with a Toll-like 4 protein, a pattern recognition receptor that binds bacterial lipopolysaccharide (LPS) to initiate an innate immune response. (Gene Ontology, GO_0035662)
Genes: DAB2IP, S100A8, S100A9, TIRAP

## heme oxygenase (decyclizing) activity
Catalysis of the reaction: heme + 3 donor-H2 + 3 O2 = biliverdin + Fe2+ + CO + 3 acceptor + 3 H2O. (Gene Ontology, GO_0004392)
Genes: HMOX1, HMOX2

## trna (cytosine) methyltransferase activity
Catalysis of the reaction: S-adenosyl-L-methionine + tRNA = S-adenosyl-L-homocysteine + tRNA containing methylcytosine. (Gene Ontology, GO_0016427)
Genes: METTL2A, METTL2B, NSUN2

## alkenylglycerophosphocholine hydrolase activity
Catalysis of the reaction: H2O + 1-(1-alkenyl)-sn-glycero-3-phosphocholine = L-1-glycero-3-phosphocholine + an aldehyde. (Gene Ontology, GO_0047408)
Genes: TMEM86B

## bis(5'-nucleosyl)-tetraphosphatase (symmetrical) activity
Catalysis of the reaction: P(1),P(4)-bis(5'-adenosyl) tetraphosphate + H(2)O = 2 ADP + 2 H(+). (Gene Ontology, GO_0008803)
Genes: NUDT2

